Disease: Pruritus
Species: Homo sapiens
Database: Rat Genome Database disease ontology annotations
Description: An intense itching sensation that produces the urge to rub or scratch the skin to obtain relief.
Identifier: DOID:9006202
Synonyms: Itching; Pruritis
Parent terms: is a skin disease; is a Skin Manifestations
Child terms with annotated genes: Trichohepatoneurodevelopmental Syndrome (1); Pruritus, Hereditary Localized (1)
Evidence codes: EXP inferred from experiment; IAGP association of genotype and phenotype; ISO sequence orthology

Genes annotated directly (26):
- ABCB4 (ATP binding cassette subfamily B member 4): IAGP from ClinVar PMID:12891548; IAGP from ClinVar PMID:25741868
- PDHA1 (pyruvate dehydrogenase E1 subunit alpha 1): IAGP from ClinVar PMID:25741868
- ARTN (artemin): EXP from CTD PMID:27869817
- MPO (myeloperoxidase): IAGP from ClinVar PMID:15108282
- OPRM1 (opioid receptor mu 1): EXP from CTD PMID:27192616
- SPINK5 (serine peptidase inhibitor Kazal type 5): IAGP from ClinVar PMID:11511292
- CUL4B (cullin 4B): IAGP from ClinVar PMID:25741868
- GRK2 (G protein-coupled receptor kinase 2): severity, ISO PMID:29530536
- CAD (carbamoyl-phosphate synthetase 2, aspartate transcarbamylase, and dihydroorotase): IAGP from ClinVar PMID:25741868
- AHR (aryl hydrocarbon receptor): EXP from CTD PMID:27869817
- COL7A1 (collagen type VII alpha 1 chain): IAGP from ClinVar PMID:19344236; IAGP from ClinVar PMID:25741868
- ALOX12B (arachidonate 12-lipoxygenase, 12R type): IAGP from ClinVar PMID:25741868
- SCN9A (sodium voltage-gated channel alpha subunit 9): EXP from CTD PMID:24820863
- TAC1 (tachykinin precursor 1): EXP from CTD PMID:19652466
- TPSAB1 (tryptase alpha/beta 1): EXP from CTD PMID:27749843
- NMB (neuromedin B): EXP from CTD PMID:29669290
- HRH4 (histamine receptor H4): EXP from CTD PMID:19652466
- PLEC (plectin): IAGP from ClinVar PMID:25741868
- GRP (gastrin releasing peptide): EXP from CTD PMID:29669290
- ATP8B1 (ATPase phospholipid transporting 8B1): IAGP from ClinVar PMID:25741868
- ABCB11 (ATP binding cassette subfamily B member 11): EXP from CTD PMID:18049162; IAGP from ClinVar PMID:10579978; IAGP from ClinVar PMID:16199547; 1 more
- SLC5A6 (solute carrier family 5 member 6): IAGP from ClinVar PMID:25741868
- F2RL1 (F2R like trypsin receptor 1): EXP from CTD PMID:19712758
- HRH1 (histamine receptor H1): EXP from CTD PMID:19652466
- PDYN (prodynorphin): EXP from CTD PMID:29669290
- ALOXE3 (arachidonate epidermal lipoxygenase 3): IAGP from ClinVar PMID:16116617

Further genes annotated to more specific terms (2):
- CCDC47 (coiled-coil domain containing 47)
- SCNN1B (sodium channel epithelial 1 subunit beta)
